hereditary spastic paraplegia 13
Caenorhabditis elegans, Alliance of Genome Resources disease annotations

A hereditary spastic paraplegia that is characterized by a pure form of the disease with late onset and has material basis in mutation in the HSPD1 gene on chromosome 2q33.

Identifier: DOID:0110766
Synonyms: autosomal dominant spastic paraplegia 13; SPG13
Parent terms: is a autosomal dominant disease; is a hereditary spastic paraplegia
Evidence codes: IEA electronic annotation

Associated genes (1):
- hsp-60 (Chaperonin homolog Hsp-60, mitochondrial;Heat shock protein 60): implicated via orthology, IEA based on HSPD1 (Hsa), Hspd1 (Mmu)
